# SRRM2

Organism: Homo sapiens
Source: Harmonizome dataset Hub Proteins Protein-Protein Interactions
Set type: hub protein
Association: protein-hub protein associations from aggregated protein-protein interaction data
Measurement: association by data aggregation

serine/arginine repetitive matrix 2.  (NCBI Entrez Gene Database, 23524)

Genes (158):
ARRB1, SFN, FIP1L1, DBT, HNRNPA1, PRKG1, PRPF19, SNRPD1, CLPB, PPP4R2, ELAVL1, PIN1, EIF3B, MAPK9, HNRNPA2B1, PNN, SF3B3, YBX1, CCT5, MAPK8, EIF4A3, RBM25, RPS2, ACO2, RUVBL2,
BCAS2, MRPL12, PRKACA, MRPS23, SF3B5, SNRPF, SFPQ, DNAJA1, CDK12, CSNK2A1, RPS3A, EFTUD2, EPPK1, RPS6KA3, MTA2, PLEC, MEP1A, RAD18, SEPTIN7, HNRNPL, HNRNPC, SF3B4, MYL6, ATM, SRRM1,
SNRPC, RNPS1, YWHAZ, SLU7, CDK2, HSPA1A, HSPB1, MCM6, FNBP4, PSMC4, RPS19, EEF1B2, HNRNPF, ABCF3, YWHAB, SEPTIN8, EIF3H, GTF2I, SNRPA1, DNAJC8, ESR2, TRIM26, USP42, MAP1LC3A, ALAS1,
DDX21, MAP1LC3B, DDX1, PSMC5, MRPS6, PRNP, SPTBN1, LMNA, SEPTIN9, MAPK3, ESR1, CDK2AP1, XRCC6, PSMC1, DDX50, EEF1A1, CDK1, SF3A2, HNRNPH3, PRPF40A, MAGEB2, PDHB, GABARAP, HNRNPM, SQSTM1,
EEF1D, EIF3I, HNRNPH1, OSBPL10, CDC42BPA, RPS7, DYNC1I2, PPIL1, SDHA, BAK1, YWHAG, RBM7, GSK3B, SNRPD3, AKT1, EEF1A2, RPS5, ADA2, SNRPD2, RBM8A, NONO, RBM39, RPL7A, EIF4A1, MTOR,
SMARCC1, MAPK14, CSNK1E, PRKCB, VIM, DDX5, EIF3F, CDC5L, TJP2, TUBA4A, YWHAE, CALR3, GTF3C6, PPP4C, MBD3, BAG2, DHX16, ILF3, RBMX, DDX3X, RBBP4, MAPK10, PRPF8, SF3B2, VCP,
PRKDC, PFAS, ARRB2, RPS13, DHPS, HSPD1, DDX46, SEPTIN2

Link: http://www.ncbi.nlm.nih.gov/gene/23524
